endoplasmic reticulum-plasma membrane contact site
Mus musculus, Gene Ontology annotations

A contact site between the endoplasmic reticulum membrane and the plasma membrane, structured by bridging complexes.

Identifier: GO:0140268
Synonyms: endoplasmic reticulum-plasma membrane contact junction; EPCS; ER-plasma membrane contact site; ER-PM contact site
Parent terms: is a organelle membrane contact site
Aspect: cellular component
Evidence codes: EXP inferred from experiment; IBA biological aspect of ancestor; IDA direct assay; IEA electronic annotation; ISO sequence orthology; ISS sequence or structural similarity

Genes annotated directly (19):
- Bltp1 (bridge-like lipid transfer protein family member 1): located in, ISS
- Bltp2 (bridge-like lipid transfer protein family member 2): located in, ISS
- C2cd2l (C2 calcium-dependent domain containing 2-like): located in, ISS; IEA; ISO
- Esyt2 (extended synaptotagmin-like protein 2): located in, ISS; ISO
- Esyt3 (extended synaptotagmin-like protein 3): located in, ISS; IEA; ISO
- Gramd1a (GRAM domain containing 1A): is active in, IBA | located in, IDA PMID:30220461; IEA
- Gramd1b (GRAM domain containing 1B): is active in, IBA | located in, IDA PMID:30220461; IEA; ISO
- Gramd1c (GRAM domain containing 1C): is active in, IBA | located in, IDA PMID:30220461; IEA
- Iqsec1 (IQ motif and Sec7 domain 1): is active in, IEA; ISO
- Ltap1 (lipid transport auxiliary protein 1): located in, ISS; IEA
- Osbpl3 (oxysterol binding protein-like 3): is active in, ISO
- Osbpl5 (oxysterol binding protein-like 5): is active in, ISO | located in, ISS; IEA; ISO
- Osbpl6 (oxysterol binding protein-like 6): is active in, EXP PMID:35518199
- Osbpl8 (oxysterol binding protein-like 8): is active in, IEA; ISO
- Pitpnm1 (phosphatidylinositol transfer protein, membrane-associated 1): is active in, IEA; ISO
- Pitpnm2 (phosphatidylinositol transfer protein, membrane-associated 2): is active in, ISO
- Sacm1l (SAC1 suppressor of actin mutations 1-like (yeast)): located in, ISS; ISO; IEA
- Saraf (store-operated calcium entry-associated regulatory factor): located in, ISS; ISO
- Stimate (STIM activating enhancer): located in, ISS; IEA; ISO
